# PMC4929427 F2

Organism: Homo sapiens
Source: Enrichr library PFOCR Pathways 2023
Set type: genes read from a pathway figure of a published paper
Resource: https://pfocr.wikipathways.org/

Genes (19):
WBP2, EGR1, RASSF8, ARAF, MMUT, BRAF, MDM2, BAX, AIFM1, ATR, KRAS, RAF1, CDK1, PML, ATM, RUNX2, SMAD7, BCL2, AMOT

Study: PMC4929427
